phagocytic cup
Drosophila melanogaster, Gene Ontology annotations

An invagination of the cell membrane formed by an actin dependent process during phagocytosis. Following internalization it is converted into a phagosome.

Identifier: GO:0001891
Parent terms: is a cellular anatomical structure; part of plasma membrane
Aspect: cellular component
Evidence codes: IEA electronic annotation

Genes annotated directly (1):
- drpr (draper): located in, IEA
